# TRAPPII protein complex

Organism: Gallus gallus
Source: Gene Ontology annotations
Aspect: cellular component
Evidence codes: IBA biological aspect of ancestor; IEA electronic annotation

A complex that mediates intra-Golgi traffic, Golgi exit, endosome-to-Golgi traffic, and the trafficking of autophagy proteins from Golgi to the phagophore assembly site. Binds to a component of the COPI coat. In yeast it includes the following subunits: Bet3 (as homodimer), Bet5, Tca17, Trs20, Trs23, Trs31, Trs33, Trs65, Trs120, Trs130. The whole complex is thought to dimerize with itself.

Genes annotated directly (4):
- TRAPPC10 (trafficking protein particle complex 10): part of, IEA; IBA
- TRAPPC2 (trafficking protein particle complex 2): part of, IBA
- TRAPPC2L (trafficking protein particle complex 2 like): part of, IBA
- TRAPPC5 (trafficking protein particle complex 5): part of, IBA

Identifier: GO:1990071
Parent terms: is a TRAPP complex; part of endosome; part of Golgi apparatus
